Organism: Homo sapiens
Source: ChEA3 tissue library, lung
Content: genes co-expressed with the factor in samples of this tissue

Co-expressed genes (300):
SFXN2 DLEU1 ZNF713 POLN ZNF37A NIBAN3 MCF2L2 SLC22A20P C12orf60 ZNF850 ZNF765 TAF1L MYO15A HINFP PCDHA9 ETFBKMT GFOD2 HAMP KCNG4 XPNPEP3 FRRS1L FAM221A ASB18 ZNF233 CYP27C1
MTFMT ABRAXAS1 MYT1L LRRC37A9P RAD51D METTL8 PPP5D1P RPS6KA5 PDE6A SLC9A4 ZNF788P ADCY2 TRIM73 CFAP92 DFFA INO80C NANOG C15orf40 SLC35D4 OPA3 KIR3DX1 NPAP1 RBM28 PLEKHD1 TRPM3
ZNF766 HERC2P5 HERC2P8 OPRM1 CCDC122 ZNF506 CTC-281F24.3 CA5A GYG2P1 ZNF793 ZNF234 ZNF568 MGAT4C KIAA2012 KCNB1 RP11-586D19.1 ZNF385C HYKK CCDC30 CSMD3 MYLK3 RP11-307A17.2 XKR9 LRRC74B POU5F2
ZNF891 C4orf36 MTO1 ZBTB8B ZNF562 CACNG8 ZNF445 ZNF519 FBXL20 ZNF273 ZNF670-ZNF695 NMNAT1 ACOT11 SLC35E3 GNRHR2 GABPB2 SERPINA10 CA5B CRYZL1 FLG2 CYB5R5 RP5-1000K24.2 OR7E94P LRRTM4 EYS
GHR COL9A1 METTL21A MTRFR CROCCP3 CCDC27 GEMIN6 SAG TMEM116 P2RX5-TAX1BP3 ANKLE1 RP11-10O17.1 RP11-308D16.2 CRYBB2P1 GSG1 ALG11 TRPV3 PUS7L RP11-153M7.3 RDH16 OPHN1 RP11-74M13.4 L2HGDH MED9 HTN1
CEP43 RP11-331G2.6 GALR1 SLC2A5 TMEM213 GLIPR1L2 ZNF773 ZKSCAN3 SIGLEC11 TSSC2 ZNF470 AC008132.13 TAF8 SLCO1A2 SPP2 UNC80 ZNF674 ZNF667 ASB3 RP11-169L17.3 PGM5P2 C2orf81 RILPL1 RP1-76C18.1 EFCAB3
PCDHA4 ZNF8 FAM153B TBC1D32 REXO1L1P PDP2 SPINK9 CCT6B LYRM7 ZNF844 RGMA TOGARAM2 NIM1K CTD-2521M24.4 PCDHB16 ZNF426 CYSLTR1 GADL1 LDHAL6CP UTS2B TCEANC2 OR4A14P SGSM1 RP1L1 LINC02898
RP11-192H23.4 DPY19L2P2 BDH1 CHST12 ZNF383 ZNF620 CDH8 AC008565.1 XKR4 TMEM212 HELB PMCHL1 ZNF493 RASGRP3 ACSM2A SHC4 ZC3H11D LRRC57 ZNF556 SLC27A5 EFCAB11 AC008072.1 HHLA1 MROH7 TMEM182
TYRO3 C4BPB TCAF2 RP11-402K9.1 PLA2G4C RP11-455G16.1 RP11-124D2.7 CCDC90B CFAP69 NEGR1 CLN3 NPFFR1 DHODH AL023806.1 ORC4 A1BG EPPIN MAB21L3 ZNF471 STK33 TPH2 ADAMTSL3 ZNF169 CCDC169 POTEC
SRD5A1 FAM47E ZSCAN30 ZNF200 SYT5 INTU SCD5 TRUB2 RP11-526A4.1 RIMS2 SLC22A25 RP11-536C10.3 GOLGA8R SULT1B1 TBC1D8B OPRD1 TTC7B CCDC125 C2orf92 PEX26 ZNF665 POTEI REDIC1 ZNF843 KLHL33
RPSAP36 PKD1L2 ANKRD20A3P DUSP19 FAM135B SNX29P2 CYP46A1 PARP15 CYB5R4 FAM228B KIAA1328 KPNA5 WTIP PACRGL CHST6 RP11-111M22.2 MSANTD1 AP002962.1 ZNF726 IGFL4 ATP10B TECRL NXNL2 ADH4 ASPA
SLC35A3 C1orf167 CFAP97D1 DUX4L26 SLC14A2 EFCAB5 AC073333.1 RASEF IGHVII-30-43 CLN5 ANKRD20A8P HTRA4 EFCAB6 CFAP54 CES3 BBS5 ACBD7 ZNF225 LMBR1L FSIP2 MIPOL1 ZNF429 DTWD1 DYNAP HTN3

Transcription factor: ZNF829 (zinc finger protein 829)
